# lysine transport

Organism: Saccharomyces cerevisiae S288C
Source: Gene Ontology annotations
Aspect: biological process
Evidence codes: IMP mutant phenotype

The directed movement of lysine, 2,6-diaminohexanoic acid, into, out of or within a cell, or between cells, by means of some agent such as a transporter or pore.

Genes annotated directly (1):
- YHC3 (amino acid transporter YHC3): involved in, IMP PMID:14660799

Further genes annotated to more specific terms (2):
VSB1, YPQ1

Identifier: GO:0015819
Parent terms: is a basic amino acid transport; is a L-lysine transport
Child terms with annotated genes: L-lysine transmembrane import into vacuole (2)
